Relations of Homo sapiens SDC4 in curated interaction databases, through Pathway Commons

SDC4 interacts with AAGAB (IntAct) [PMID 28877994]; AAK1 (IntAct) [PMID 28877994]; AASDHPPT (IntAct) [PMID 28877994]; ABCB10 (BioGRID) [PMID 33961781]; ABLIM1 (IntAct) [PMID 28877994]; ACAA1 (IntAct) [PMID 28877994]; ACAT1 (IntAct) [PMID 28877994]; ACLY (IntAct) [PMID 28877994]; ACTC1 (IntAct) [PMID 28877994]; ACTG1 (IntAct) [PMID 28877994]; ACTL8 (IntAct) [PMID 28877994]; ACTN1 (IntAct) [PMID 28877994]; ACTN4 (IntAct) [PMID 28877994]; ACTR1A (IntAct) [PMID 28877994]; ACTR2 (IntAct) [PMID 28877994]; ACTR3 (IntAct) [PMID 28877994]; ADA (IntAct) [PMID 28877994]; ADD1 (IntAct) [PMID 28877994]; ADD3 (IntAct) [PMID 28877994]; ADORA2B (BioGRID) [PMID 33961781]; ADRM1 (IntAct) [PMID 28877994]; AGO2 (IntAct) [PMID 28877994]; AHCY (IntAct) [PMID 28877994]; AHNAK (IntAct) [PMID 28877994]; AHSA1 (IntAct) [PMID 28877994].
SDC4 interacts with AIMP1 (IntAct) [PMID 28877994]; AIMP2 (IntAct) [PMID 28877994]; ALDOA (IntAct) [PMID 28877994]; ALK (IntAct/BioGRID) [PMID 35384245]; ALPG (IntAct) [PMID 28877994]; ALPI (IntAct) [PMID 28877994]; AMPD2 (BioGRID) [PMID 33961781]; ANXA2 (IntAct) [PMID 28877994]; ANXA7 (IntAct) [PMID 28877994]; AP1B1 (IntAct) [PMID 28877994]; AP1G1 (IntAct) [PMID 28877994]; AP1M1 (IntAct) [PMID 28877994]; AP1M2 (IntAct) [PMID 28877994]; AP2A1 (IntAct) [PMID 28877994]; AP2A2 (IntAct) [PMID 28877994]; AP2B1 (IntAct) [PMID 28877994]; AP2M1 (IntAct) [PMID 28877994]; APOBEC3F (IntAct) [PMID 28877994]; APOE (IntAct) [PMID 28877994]; ARFGAP1 (IntAct) [PMID 28877994]; ARPC1A (IntAct) [PMID 28877994]; ARPC1B (IntAct) [PMID 28877994]; ARPC2 (IntAct) [PMID 28877994]; ASH2L (IntAct) [PMID 28877994]; ATP1A1 (IntAct) [PMID 28877994].
SDC4 interacts with ATP1B3 (IntAct) [PMID 28877994]; ATP6AP1 (IntAct) [PMID 28877994]; ATP6V0A1 (IntAct) [PMID 28877994]; ATP6V0D1 (IntAct) [PMID 28877994]; ATP6V1A (IntAct) [PMID 28877994]; ATP6V1C1 (IntAct) [PMID 28877994]; ATXN2L (IntAct) [PMID 28877994]; AURKA (IntAct) [PMID 28877994]; BAG5 (IntAct) [PMID 28877994]; BASP1 (IntAct) [PMID 28877994]; BIN1 (IntAct) [PMID 28877994]; BMP2K (IntAct) [PMID 28877994]; BOD1L1 (IntAct) [PMID 28877994]; BST2 (IntAct) [PMID 28877994]; BUB3 (IntAct) [PMID 28877994]; BZW1 (IntAct) [PMID 28877994]; C10orf88 (IntAct) [PMID 28877994]; C1QBP (IntAct) [PMID 28877994]; C1orf198 (IntAct) [PMID 28877994]; C1orf35 (IntAct) [PMID 28877994]; CADM1 (IntAct) [PMID 28877994]; CALCOCO1 (IntAct) [PMID 28877994]; CALCOCO2 (IntAct/BioGRID) [PMID 28877994, 33545068]; CALD1 (IntAct) [PMID 28877994]; CALR (IntAct) [PMID 28877994].
SDC4 interacts with CAMKV (BioGRID) [PMID 33961781]; CAPRIN1 (IntAct) [PMID 28877994]; CAPZA1 (IntAct) [PMID 28877994]; CAPZA2 (IntAct) [PMID 28877994]; CARMIL1 (BioGRID) [PMID 33961781]; CASK (IntAct/HPRD) [PMID 9660868, 28877994]; CCAR2 (IntAct) [PMID 28877994]; CCL5 (BioGRID/HPRD) [PMID 14637022]; CCNY (IntAct) [PMID 28877994]; CCT3 (IntAct) [PMID 28877994]; CCT5 (IntAct) [PMID 28877994]; CCT6A (IntAct) [PMID 28877994]; CCT8 (IntAct) [PMID 28877994]; CD2AP (IntAct) [PMID 28877994]; CD55 (IntAct) [PMID 28877994]; CDCA3 (IntAct) [PMID 28877994]; CDH1 (IntAct) [PMID 28877994]; CEBPA (IntAct) [PMID 28877994]; CFL1 (IntAct) [PMID 28877994]; CFTR (IntAct) [PMID 29924966]; CGAS (BioGRID) [PMID 30471916]; CGN (IntAct) [PMID 28877994]; CHMP4B (IntAct) [PMID 28877994]; CHORDC1 (IntAct) [PMID 28877994]; CIAO1 (IntAct) [PMID 28877994].
SDC4 interacts with CIAPIN1 (IntAct) [PMID 28877994]; CKAP4 (IntAct) [PMID 28877994]; CKB (IntAct) [PMID 28877994]; CLDND1 (IntAct) [PMID 28877994]; CLINT1 (IntAct) [PMID 28877994]; CLNS1A (IntAct) [PMID 28877994]; CLTA (IntAct) [PMID 28877994]; CLTB (IntAct) [PMID 28877994]; CLTC (IntAct) [PMID 28877994]; CLU (IntAct) [PMID 28877994]; CMAS (IntAct) [PMID 28877994]; CNN2 (IntAct) [PMID 28877994]; CNN3 (IntAct) [PMID 28877994]; CNP (IntAct) [PMID 28877994]; CNTN4 (IntAct) [PMID 28877994]; COBL (IntAct) [PMID 28877994]; COBLL1 (IntAct) [PMID 28877994]; COPG1 (IntAct) [PMID 28877994]; COPS3 (IntAct) [PMID 28877994]; COPS4 (IntAct) [PMID 28877994]; CORO1B (IntAct) [PMID 28877994]; CORO1C (IntAct) [PMID 28877994]; CPNE1 (IntAct) [PMID 28877994]; CPSF3 (IntAct) [PMID 28877994]; CRACD (IntAct) [PMID 28877994].
SDC4 interacts with CRKL (IntAct) [PMID 28877994]; CSNK1A1 (IntAct) [PMID 28877994]; CSNK1D (IntAct) [PMID 28877994]; CSNK1G3 (IntAct) [PMID 28877994]; CSNK2A1 (IntAct) [PMID 28877994]; CTNNA1 (IntAct) [PMID 28877994]; CTNNB1 (IntAct) [PMID 28877994]; CTNND1 (IntAct) [PMID 28877994]; CTTN (IntAct) [PMID 28877994]; CXADR (IntAct) [PMID 28877994]; CXCR4 (HPRD) [PMID 15819887]; CXXC1 (IntAct) [PMID 28877994]; CYLD (BioGRID) [PMID 27279133]; DAB2 (IntAct) [PMID 28877994]; DAXX (BioGRID) [PMID 33961781]; DBN1 (IntAct/BioGRID) [PMID 26496610, 28877994]; DCAF7 (IntAct) [PMID 28877994]; DCP1A (IntAct) [PMID 28877994]; DCP1B (IntAct) [PMID 28877994]; DCUN1D3 (IntAct) [PMID 28877994]; DDX1 (IntAct) [PMID 28877994]; DDX17 (IntAct) [PMID 28877994]; DDX20 (IntAct) [PMID 28877994]; DDX21 (IntAct) [PMID 28877994]; DDX3X (IntAct) [PMID 28877994].
SDC4 interacts with DDX41 (IntAct) [PMID 28877994]; DDX42 (IntAct) [PMID 28877994]; DDX5 (IntAct) [PMID 28877994]; DDX6 (IntAct) [PMID 28877994]; DENND1A (IntAct) [PMID 28877994]; DHCR7 (IntAct) [PMID 28877994]; DHPS (IntAct) [PMID 28877994]; DHRS2 (BioGRID) [PMID 33961781]; DHX15 (IntAct) [PMID 28877994]; DICER1 (IntAct) [PMID 28877994]; DLG1 (IntAct) [PMID 28877994]; DLST (IntAct) [PMID 28877994]; DNAJA1 (IntAct) [PMID 28877994]; DNAJA2 (IntAct) [PMID 28877994]; DNAJA3 (IntAct) [PMID 28877994]; DNAJB1 (IntAct) [PMID 28877994]; DNAJB11 (IntAct) [PMID 28877994]; DNAJB12 (IntAct) [PMID 28877994]; DNAJB2 (IntAct) [PMID 28877994]; DNMBP (IntAct) [PMID 28877994]; DPP4 (IntAct) [PMID 28877994]; DRG1 (IntAct) [PMID 28877994]; DSG2 (IntAct) [PMID 28877994]; DSP (IntAct) [PMID 28877994]; DVL1 (BioGRID) [PMID 20639201].
SDC4 interacts with EDC3 (IntAct) [PMID 28877994]; EDC4 (IntAct) [PMID 28877994]; EEF1A1 (IntAct) [PMID 28877994]; EEF1D (IntAct) [PMID 28877994]; EEF1G (IntAct) [PMID 28877994]; EEF2 (IntAct) [PMID 28877994]; EHD1 (IntAct) [PMID 28877994]; EIF2S1 (IntAct) [PMID 28877994]; EIF3A (IntAct) [PMID 28877994]; EIF3B (IntAct) [PMID 28877994]; EIF3D (IntAct) [PMID 28877994]; EIF3G (IntAct) [PMID 28877994]; EIF3H (IntAct) [PMID 28877994]; EIF3I (IntAct) [PMID 28877994]; EIF3J (IntAct) [PMID 28877994]; EIF3M (IntAct) [PMID 28877994]; EIF4A1 (IntAct) [PMID 28877994]; EIF4A3 (IntAct) [PMID 28877994]; EIF4B (IntAct) [PMID 28877994]; EIF4ENIF1 (IntAct) [PMID 28877994]; ELAVL1 (IntAct/BioGRID) [PMID 19322201, 28877994]; EMD (IntAct) [PMID 28877994]; EML4 (IntAct) [PMID 28877994]; EMP2 (IntAct) [PMID 28877994]; EPB41L1 (IntAct) [PMID 28877994].
SDC4 interacts with EPB41L2 (IntAct) [PMID 28877994]; EPB41L5 (IntAct) [PMID 28877994]; EPCAM (IntAct) [PMID 28877994]; EPN1 (IntAct) [PMID 28877994]; EPN3 (IntAct) [PMID 28877994]; EPRS1 (IntAct) [PMID 28877994]; EPS15 (IntAct) [PMID 28877994]; EPS15L1 (IntAct) [PMID 28877994]; EPS8L2 (IntAct) [PMID 28877994]; EPSTI1 (IntAct) [PMID 28877994]; ERAL1 (IntAct) [PMID 28877994]; ERLIN1 (IntAct) [PMID 28877994]; ERLIN2 (IntAct) [PMID 28877994]; ERP44 (IntAct) [PMID 28877994]; ESR1 (IntAct/BioGRID) [PMID 31527615]; EVA1B (BioGRID) [PMID 33961781]; EXOSC7 (IntAct) [PMID 28877994]; EXOSC8 (IntAct) [PMID 28877994]; EZR (IntAct) [PMID 28877994]; FAM20B (IntAct) [PMID 25331875]; FAM221A (IntAct) [PMID 28877994]; FARP1 (IntAct) [PMID 28877994]; FASN (IntAct) [PMID 28877994]; FBXO22 (IntAct) [PMID 28877994]; FCHO2 (IntAct) [PMID 28877994].
SDC4 interacts with FDFT1 (IntAct) [PMID 28877994]; FGF1 (IntAct/BioGRID) [PMID 26186194, 28514442, 33961781]; FGF2 (BioGRID) [PMID 16982797, 33961781]; FGF4 (BioGRID) [PMID 33961781]; FGFR2 (BioGRID) [PMID 33961781]; FGFR3 (BioGRID) [PMID 33961781]; FH (IntAct) [PMID 28877994]; FLII (IntAct) [PMID 28877994]; FLNA (IntAct) [PMID 28877994]; FLOT1 (IntAct) [PMID 28877994]; FLOT2 (IntAct) [PMID 28877994]; FMNL2 (IntAct) [PMID 28877994]; FMR1 (IntAct) [PMID 28877994]; FN3K (IntAct) [PMID 28877994]; FOLR1 (IntAct) [PMID 28877994]; FUS (IntAct) [PMID 28877994]; FXR1 (IntAct) [PMID 28877994]; G3BP1 (IntAct) [PMID 28877994]; G3BP2 (IntAct) [PMID 28877994]; GAK (IntAct) [PMID 28877994]; GALNT2 (BioGRID) [PMID 33961781]; GANAB (IntAct) [PMID 28877994]; GAPDH (IntAct) [PMID 28877994]; GDI2 (IntAct) [PMID 28877994]; GEMIN2 (IntAct) [PMID 28877994].
SDC4 interacts with GEMIN4 (IntAct) [PMID 28877994]; GEMIN5 (IntAct) [PMID 28877994]; GEMIN8 (IntAct) [PMID 28877994]; GGH (IntAct) [PMID 28877994]; GIPC1 (IntAct/BioGRID/HPRD) [PMID 10911369, 28877994]; GJA1 (IntAct) [PMID 28877994]; GLDC (IntAct) [PMID 28877994]; GLG1 (IntAct) [PMID 28877994]; GLRX3 (IntAct) [PMID 28877994]; GMEB1 (BioGRID) [PMID 33961781]; GMEB2 (BioGRID) [PMID 33961781]; GNA11 (IntAct) [PMID 28877994]; GNA13 (IntAct) [PMID 28877994]; GNAI2 (IntAct) [PMID 28877994]; GNAI3 (IntAct) [PMID 28877994]; GNAQ (IntAct) [PMID 28877994]; GNAS (IntAct) [PMID 28877994]; GNB1 (IntAct) [PMID 28877994]; GNB2 (IntAct) [PMID 28877994]; GNPDA1 (IntAct) [PMID 28877994]; GPC1 (IntAct) [PMID 28877994]; GPC3 (IntAct) [PMID 28877994]; GPR179 (IntAct) [PMID 30282023]; GPR183 (IntAct/BioGRID) [PMID 28514442, 33961781]; GPRC5A (IntAct) [PMID 28877994].
SDC4 interacts with GPRC5C (IntAct) [PMID 28877994]; GSN (IntAct) [PMID 28877994]; GTF2I (IntAct) [PMID 28877994]; GTF3C1 (BioGRID) [PMID 33961781]; GTF3C2 (BioGRID) [PMID 33961781]; GULP1 (IntAct) [PMID 28877994]; H1-2 (IntAct) [PMID 28877994]; H1-5 (IntAct) [PMID 28877994]; H2AZ1 (BioGRID) [PMID 33961781]; HADHA (IntAct/BioGRID) [PMID 28877994, 33961781]; HADHB (IntAct/BioGRID) [PMID 28877994, 33961781]; HCFC1 (IntAct) [PMID 28877994]; HDLBP (IntAct) [PMID 28877994]; HELZ (IntAct) [PMID 28877994]; HIP1 (IntAct) [PMID 28877994]; HLA-A (IntAct) [PMID 28877994]; HNRNPA0 (IntAct) [PMID 28877994]; HNRNPA1 (IntAct) [PMID 28877994]; HNRNPA2B1 (IntAct) [PMID 28877994]; HNRNPA3 (IntAct) [PMID 28877994]; HNRNPAB (IntAct) [PMID 28877994]; HNRNPC (IntAct) [PMID 28877994]; HNRNPD (IntAct) [PMID 28877994]; HNRNPDL (IntAct) [PMID 28877994]; HNRNPF (IntAct) [PMID 28877994].
SDC4 interacts with HNRNPH1 (BioGRID) [PMID 26760575]; HNRNPH3 (IntAct) [PMID 28877994]; HNRNPK (IntAct) [PMID 28877994]; HNRNPL (IntAct) [PMID 28877994]; HNRNPM (IntAct) [PMID 28877994]; HSD17B4 (IntAct) [PMID 28877994]; HSDL2 (IntAct) [PMID 28877994]; HSP90AA1 (IntAct) [PMID 28877994]; HSP90AB1 (IntAct) [PMID 28877994]; HSP90B1 (IntAct) [PMID 28877994]; HSPA1A (IntAct/BioGRID) [PMID 28877994, 32687490]; HSPA1B (IntAct/BioGRID) [PMID 28877994, 32687490]; HSPA5 (IntAct) [PMID 28877994]; HSPA7 (BioGRID) [PMID 32687490]; HSPA8 (IntAct) [PMID 28877994]; HSPA9 (IntAct) [PMID 28877994]; HSPBP1 (IntAct) [PMID 28877994]; HSPD1 (IntAct) [PMID 28877994]; HSPH1 (IntAct) [PMID 28877994]; HYCC1 (IntAct) [PMID 28877994]; IARS1 (IntAct) [PMID 28877994]; IDH1 (IntAct) [PMID 28877994]; IGF2BP1 (IntAct) [PMID 28877994]; IGF2BP2 (IntAct) [PMID 28877994]; IGF2BP3 (IntAct) [PMID 28877994].
SDC4 interacts with IL7R (IntAct/BioGRID) [PMID 32296183]; ILF2 (IntAct) [PMID 28877994]; INPP5A (IntAct) [PMID 28877994]; IQGAP1 (IntAct) [PMID 28877994]; ITM2B (IntAct) [PMID 28877994]; JUP (IntAct) [PMID 28877994]; KCTD3 (IntAct) [PMID 28877994]; KHDRBS1 (IntAct) [PMID 28877994]; KHSRP (IntAct) [PMID 28877994]; KIF5B (IntAct) [PMID 28877994]; KIN (IntAct) [PMID 28877994]; KPNA1 (IntAct) [PMID 28877994]; KPNA3 (IntAct) [PMID 28877994]; KPNB1 (IntAct) [PMID 28877994]; KRT35 (BioGRID) [PMID 33961781]; LACTB (IntAct) [PMID 28877994]; LAD1 (IntAct) [PMID 28877994]; LARP1 (IntAct) [PMID 28877994]; LASP1 (IntAct) [PMID 28877994]; LDHA (IntAct) [PMID 28877994]; LDHB (IntAct) [PMID 28877994]; LGALS8 (IntAct) [PMID 28877994]; LIMA1 (IntAct) [PMID 28877994]; LIMCH1 (IntAct) [PMID 28877994]; LMNA (IntAct) [PMID 28877994].
SDC4 interacts with LMNB1 (IntAct) [PMID 28877994]; LMO7 (IntAct) [PMID 28877994]; LRPAP1 (IntAct) [PMID 28877994]; LRPPRC (IntAct) [PMID 28877994]; LRRC59 (IntAct) [PMID 28877994]; LSM11 (IntAct) [PMID 28877994]; LSM14A (IntAct) [PMID 28877994]; LUZP1 (IntAct) [PMID 28877994]; MAL (IntAct/BioGRID) [PMID 32296183]; MALSU1 (IntAct) [PMID 28877994]; MAP4 (IntAct) [PMID 28877994]; MAP7D2 (IntAct) [PMID 28877994]; MAPK1 (IntAct) [PMID 28877994]; MAPK14 (IntAct) [PMID 28877994]; MARCKS (IntAct) [PMID 28877994]; MARCKSL1 (IntAct) [PMID 28877994]; MATR3 (IntAct) [PMID 28877994]; MCM3 (IntAct) [PMID 28877994]; MCM5 (IntAct) [PMID 28877994]; MDH1 (IntAct) [PMID 28877994]; MDH2 (IntAct) [PMID 28877994]; MDK (HPRD) [PMID 8621465]; MED4 (IntAct) [PMID 28877994]; METTL8 (BioGRID) [PMID 33961781]; MFGE8 (IntAct) [PMID 28877994].
SDC4 interacts with MICALL1 (IntAct) [PMID 28877994]; MISP (IntAct) [PMID 28877994]; MOCOS (IntAct) [PMID 28877994]; MOV10 (IntAct) [PMID 28877994]; MPRIP (IntAct) [PMID 28877994]; MSI2 (IntAct) [PMID 28877994]; MTNAP1 (BioGRID) [PMID 33961781]; MTUS1 (IntAct) [PMID 28877994]; MTUS2 (IntAct) [PMID 28877994]; MVP (IntAct) [PMID 28877994]; MYC (BioGRID) [PMID 29467282]; MYH9 (IntAct) [PMID 28877994]; MYL12B (IntAct) [PMID 28877994]; MYL6 (IntAct) [PMID 28877994]; MYO18A (IntAct) [PMID 28877994]; MYO1B (IntAct) [PMID 28877994]; MYO1D (IntAct) [PMID 28877994]; MYO6 (IntAct) [PMID 28877994]; MYOF (IntAct) [PMID 28877994]; NACA (IntAct) [PMID 28877994]; NAGK (IntAct) [PMID 28877994]; NAP1L1 (IntAct) [PMID 28877994]; NAPA (IntAct) [PMID 28877994]; NAPG (IntAct) [PMID 28877994]; NBR1 (BioGRID) [PMID 33545068].
SDC4 interacts with NCBP1 (IntAct) [PMID 28877994]; NCBP3 (IntAct) [PMID 26382858]; NCL (IntAct) [PMID 28877994]; NDE1 (IntAct) [PMID 28877994]; NDUFS2 (IntAct) [PMID 28877994]; NECAP1 (IntAct) [PMID 28877994]; NF2 (IntAct) [PMID 28514442]; NHERF2 (IntAct) [PMID 28877994]; NPM1 (IntAct) [PMID 28877994]; NSF (IntAct) [PMID 28877994]; NUDC (IntAct) [PMID 28877994]; NUFIP2 (IntAct) [PMID 28877994]; NUMB (IntAct) [PMID 28877994]; NWD1 (IntAct) [PMID 28877994]; OAS1 (IntAct) [PMID 28877994]; OAT (IntAct) [PMID 28877994]; OCLN (IntAct) [PMID 28877994]; OCRL (IntAct) [PMID 28877994]; OGT (IntAct) [PMID 28877994]; OLA1 (IntAct) [PMID 28877994]; OPTN (BioGRID) [PMID 33545068]; OSBPL8 (IntAct) [PMID 28877994]; P4HB (IntAct) [PMID 28877994]; PA2G4 (IntAct) [PMID 28877994]; PABPC1 (IntAct) [PMID 28877994].
SDC4 interacts with PACSIN2 (IntAct) [PMID 28877994]; PAICS (IntAct) [PMID 28877994]; PALM (IntAct) [PMID 28877994]; PALM2AKAP2 (IntAct) [PMID 28877994]; PALM3 (IntAct) [PMID 28877994]; PALS1 (IntAct) [PMID 28877994]; PARP2 (BioGRID) [PMID 33961781]; PATL1 (IntAct) [PMID 28877994]; PAWR (IntAct) [PMID 28877994]; PBXIP1 (IntAct) [PMID 28877994]; PCBP1 (IntAct) [PMID 28877994]; PCBP2 (IntAct) [PMID 28877994]; PCNA (IntAct) [PMID 26030842, 28877994]; PCYT1A (IntAct) [PMID 28877994]; PDHA1 (IntAct) [PMID 28877994]; PDLIM1 (IntAct) [PMID 28877994]; PDLIM2 (IntAct) [PMID 28877994]; PDPK1 (IntAct/BioGRID) [PMID 31980649, 32707033]; PECAM1 (IntAct) [PMID 24497640]; PGD (IntAct) [PMID 28877994]; PGK1 (IntAct) [PMID 28877994]; PHB2 (IntAct) [PMID 28877994]; PHGDH (IntAct) [PMID 28877994]; PICALM (IntAct) [PMID 28877994]; PIK3C2A (IntAct) [PMID 28877994].
SDC4 interacts with PLAAT4 (BioGRID) [PMID 27279133]; PLBD1 (IntAct) [PMID 28877994]; PLEKHA7 (IntAct) [PMID 28877994]; PLEKHG3 (IntAct) [PMID 28877994]; PLIN3 (IntAct) [PMID 28877994]; PLS1 (IntAct) [PMID 28877994]; PLS3 (IntAct) [PMID 28877994]; PMP22 (IntAct/BioGRID) [PMID 32296183]; PNN (IntAct) [PMID 28877994]; POLDIP2 (IntAct) [PMID 28877994]; PON2 (IntAct) [PMID 28877994]; POTEE (IntAct) [PMID 28877994]; PPA1 (IntAct) [PMID 28877994]; PPL (IntAct) [PMID 28877994]; PPME1 (IntAct) [PMID 28877994]; PPP1CA (IntAct) [PMID 28877994]; PPP1CB (IntAct) [PMID 28877994]; PPP1R12A (IntAct) [PMID 28877994]; PPP1R9B (IntAct) [PMID 28877994]; PPP2CB (IntAct) [PMID 28877994]; PPP2R1A (IntAct) [PMID 28877994]; PRDM10 (BioGRID) [PMID 33961781]; PRKACA (IntAct) [PMID 28877994]; PRKAG1 (IntAct) [PMID 28877994]; PRKCA (IntAct/HPRD) [PMID 11916978, 12571249].
SDC4 interacts with PRKCD (HPRD) [PMID 11916978]; PRMT1 (IntAct) [PMID 28877994]; PRMT5 (IntAct) [PMID 28877994]; PROCR (IntAct) [PMID 28877994]; PRPSAP2 (IntAct) [PMID 28877994]; PRSS8 (IntAct) [PMID 28877994]; PSMC5 (IntAct) [PMID 28877994]; PSMC6 (IntAct) [PMID 28877994]; PSMD11 (IntAct) [PMID 28877994]; PSMD13 (IntAct) [PMID 28877994]; PSMD6 (IntAct) [PMID 28877994]; PSMD7 (IntAct) [PMID 28877994]; PTBP1 (IntAct) [PMID 28877994]; PTEN (BioGRID) [PMID 26561776]; PURA (IntAct) [PMID 28877994]; PXN (HPRD) [PMID 11805099]; PYHIN1 (BioGRID) [PMID 28077445]; QARS1 (IntAct) [PMID 28877994]; QPRT (IntAct) [PMID 28877994]; RAE1 (IntAct) [PMID 28877994]; RAI14 (IntAct) [PMID 28877994]; RALBP1 (IntAct) [PMID 28877994]; RALY (IntAct) [PMID 28877994]; RARS1 (IntAct) [PMID 28877994]; RBBP5 (IntAct) [PMID 28877994].
SDC4 interacts with RBM4 (IntAct) [PMID 28877994]; RCN1 (IntAct) [PMID 28877994]; RDX (IntAct) [PMID 28877994]; REPS1 (IntAct) [PMID 28877994]; RFC4 (IntAct) [PMID 28877994]; RIPK4 (IntAct/BioGRID) [PMID 26972000]; RNH1 (IntAct) [PMID 28877994]; RP2 (IntAct) [PMID 28877994]; RPL4 (IntAct) [PMID 28877994]; RPL5 (IntAct) [PMID 28877994]; RPL6 (IntAct) [PMID 28877994]; RPLP0 (IntAct) [PMID 28877994]; RPN1 (IntAct) [PMID 28877994]; RPRD1B (IntAct) [PMID 28877994]; RPSA (IntAct) [PMID 28877994]; RRBP1 (IntAct) [PMID 28877994]; RSPRY1 (IntAct) [PMID 28877994]; RTF2 (IntAct) [PMID 28877994]; SAFB (IntAct) [PMID 28877994]; SDC2 (IntAct/DIP/BioGRID) [PMID 18093920, 33961781]; SDC3 (IntAct/DIP) [PMID 18093920]; SDCBP (BIND/IntAct/HPRD) [PMID 12241528, 12842047]; SEC13 (IntAct) [PMID 28877994]; SEC23A (IntAct) [PMID 28877994]; SEC23B (IntAct) [PMID 28877994].
SDC4 interacts with SEC24C (IntAct) [PMID 28877994]; SEH1L (IntAct) [PMID 28877994]; SEMA7A (IntAct) [PMID 28877994]; SEPHS1 (IntAct) [PMID 28877994]; SEPTIN2 (IntAct) [PMID 28877994]; SEPTIN7 (IntAct) [PMID 28877994]; SERPINB1 (IntAct) [PMID 28877994]; SERPINH1 (IntAct) [PMID 28877994]; SET (IntAct) [PMID 28877994]; SETD1A (IntAct) [PMID 28877994]; SF1 (IntAct) [PMID 28877994]; SFPQ (IntAct) [PMID 28877994]; SGF29 (IntAct) [PMID 28877994]; SGTA (IntAct/BioGRID) [PMID 25416956, 28877994, 32296183]; SGTB (IntAct/BioGRID) [PMID 32296183]; SH3GL1 (IntAct) [PMID 28877994]; SH3KBP1 (IntAct) [PMID 28877994]; SHKBP1 (IntAct) [PMID 28877994]; SIPA1L3 (IntAct) [PMID 28877994]; SLBP (IntAct) [PMID 28877994]; SLC2A1 (IntAct) [PMID 28877994]; SLC2A3 (IntAct) [PMID 28877994]; SLC3A2 (IntAct) [PMID 28877994]; SMN1 (IntAct) [PMID 28877994]; SMN2 (IntAct) [PMID 28877994].
SDC4 interacts with SMPDL3B (IntAct) [PMID 28877994]; SMTN (IntAct) [PMID 28877994]; SNRNP70 (IntAct) [PMID 28877994]; SNW1 (IntAct) [PMID 28877994]; SNX9 (IntAct) [PMID 28877994]; SORBS1 (IntAct) [PMID 28877994]; SORBS2 (IntAct) [PMID 28877994]; SORBS3 (IntAct) [PMID 28877994]; SORD (IntAct) [PMID 28877994]; SPECC1 (IntAct) [PMID 28877994]; SPECC1L (IntAct) [PMID 28877994]; SPINT1 (IntAct) [PMID 28877994]; SPTAN1 (IntAct) [PMID 28877994]; SPTBN1 (IntAct) [PMID 28877994]; SQSTM1 (IntAct/BioGRID) [PMID 28877994, 33545068]; SRC (IntAct) [PMID 28877994]; SRRM2 (IntAct) [PMID 28877994]; SRRT (IntAct) [PMID 28877994]; SSB (IntAct) [PMID 28877994]; SSR1 (IntAct) [PMID 28877994]; STARD10 (IntAct) [PMID 28877994]; STOML2 (IntAct) [PMID 28877994]; STON2 (IntAct) [PMID 28877994]; STRAP (IntAct) [PMID 28877994]; STUB1 (IntAct) [PMID 28877994].
SDC4 interacts with STX3 (IntAct) [PMID 28877994]; SUGP1 (IntAct) [PMID 28877994]; SUGT1 (IntAct) [PMID 28877994]; SULF2 (BioGRID) [PMID 33961781]; SYNCRIP (IntAct) [PMID 28877994]; SYNJ1 (IntAct) [PMID 28877994]; SYNPO (IntAct) [PMID 28877994]; TALDO1 (IntAct) [PMID 28877994]; TANK (IntAct/BioGRID) [PMID 21988832]; TARDBP (IntAct) [PMID 28877994]; TAX1BP1 (BioGRID) [PMID 33545068]; TBC1D2 (IntAct) [PMID 28877994]; TBC1D4 (IntAct) [PMID 28877994]; TBL1XR1 (IntAct) [PMID 28877994]; TBL2 (IntAct) [PMID 28877994]; TCEA1 (IntAct) [PMID 28877994]; TCOF1 (IntAct) [PMID 28877994]; TFG (IntAct) [PMID 28877994]; TFRC (IntAct) [PMID 28877994]; TGFB1I1 (HPRD) [PMID 11805099]; TGFB3 (IntAct/BioGRID) [PMID 21988832]; TGFBR3 (BioGRID) [PMID 33961781]; THG1L (IntAct) [PMID 28877994]; THOC6 (IntAct) [PMID 28877994]; TIAM1 (IntAct/DIP) [PMID 23395182].
SDC4 interacts with TIMM50 (IntAct) [PMID 28877994]; TJP1 (IntAct) [PMID 28877994]; TJP2 (IntAct) [PMID 28877994]; TJP3 (IntAct) [PMID 28877994]; TMEM186 (BioGRID) [PMID 33961781]; TMEM192 (BioGRID) [PMID 33961781]; TMEM43 (IntAct) [PMID 28877994]; TMOD1 (IntAct) [PMID 28877994]; TMOD3 (IntAct) [PMID 28877994]; TMPO (IntAct) [PMID 28877994]; TNKS1BP1 (IntAct) [PMID 28877994]; TNRC6A (IntAct) [PMID 28877994]; TNRC6B (IntAct) [PMID 28877994]; TOLLIP (BioGRID) [PMID 33545068]; TOM1 (IntAct) [PMID 28877994]; TOMM40 (IntAct) [PMID 28877994]; TPM1 (IntAct) [PMID 28877994]; TRIM28 (IntAct) [PMID 28877994]; TRIOBP (IntAct) [PMID 28877994]; TUBA1B (IntAct) [PMID 28877994]; TUFM (IntAct) [PMID 28877994]; TWF1 (IntAct) [PMID 28877994]; TWF2 (IntAct) [PMID 28877994]; UACA (IntAct) [PMID 28877994]; UBB (IntAct) [PMID 28877994].
SDC4 interacts with UBC (BioGRID) [PMID 28190767]; UBXN1 (IntAct) [PMID 28877994]; UNC45A (IntAct) [PMID 28877994]; USP5 (IntAct) [PMID 28877994]; USP7 (IntAct) [PMID 28877994]; VANGL1 (BioGRID) [PMID 33961781]; VANGL2 (BioGRID) [PMID 33961781]; VCL (IntAct) [PMID 28877994]; VCP (IntAct) [PMID 28877994]; VIL1 (IntAct) [PMID 28877994]; VPS26A (IntAct) [PMID 28877994]; VPS37B (IntAct) [PMID 28877994]; VTA1 (IntAct) [PMID 28877994]; WDR1 (IntAct) [PMID 28877994]; WDR18 (IntAct) [PMID 28877994]; WDR5 (IntAct) [PMID 28877994]; WDR77 (IntAct) [PMID 28877994]; WDR82 (IntAct) [PMID 28877994]; XRCC1 (IntAct) [PMID 28877994]; XRCC5 (IntAct) [PMID 28877994]; XRCC6 (IntAct) [PMID 28877994]; XRN1 (IntAct) [PMID 28877994]; XRN2 (IntAct) [PMID 28877994]; YAP1 (IntAct) [PMID 28877994]; YBX1 (IntAct) [PMID 28877994].
SDC4 interacts with YES1 (IntAct) [PMID 28877994]; YWHAE (IntAct) [PMID 28877994]; ZBED1 (IntAct) [PMID 28877994]; ZBTB1 (BioGRID) [PMID 33961781]; ZBTB48 (BioGRID) [PMID 33961781]; ZCCHC3 (IntAct) [PMID 28877994]; ZNF703 (IntAct) [PMID 28877994]; ZNF92 (BioGRID) [PMID 33961781].
SDC4 is in a complex with ANGPTL4 (CORUM) [PMID 29017031]; LRP6 (CORUM) [PMID 29017031].